Organism: Homo sapiens
Source: Enrichr library Azimuth 2023
Set type: marker genes of a cell type
Resource: https://azimuth.hubmapconsortium.org/

Genes (9):
LYPD2, CP, CEACAM6, LCN2, MUC15, KRT4, MUC4, MUC16, SLPI

Gene list: Fetal Development-L1-Corneal And Conjunctival Epithelial Cells
